Acholeplasma laidlawii: curated Gene Ontology annotations
Source: UniProt-GOA
Evidence codes: IDA direct assay

lipid biosynthetic process (biological process, GO:0008610)
- mgs (Alpha-monoglucosyldiacylglycerol synthase): involved in, IDA PMID:11294844
- dgs (Processive diacylglycerol alpha-glucosyltransferase): involved in, IDA PMID:12464611

diglucosyl diacylglycerol synthase activity (molecular function, GO:0047257)
- dgs: enables, IDA PMID:12464611

hexosyltransferase activity (molecular function, GO:0016758)
- mgs: enables, IDA PMID:11294844

magnesium ion binding (molecular function, GO:0000287)
- mgs: enables, IDA PMID:8995384
- dgs: enables, IDA PMID:10220338
